Kinase: SNRK (SNF related kinase)
Species: Homo sapiens
Database: KEA3, ARCHS4.coexp library
Content: genes co-expressed with the kinase across public RNA-seq samples

Co-expressed genes (300):
PSD4, IL17RA, XRN1, STK17B, TCP11L2, TMC6, MBNL1, MARCHF8, CYTH1, PDE3B, SASH3, GPSM3, FAM78A, PARVG, PSTPIP1, CASP4, NLRP1, ABTB1, BTN3A1, PTPRJ, ARHGAP45, GIMAP8, RASGRP1, LAPTM5, TLR1,
RIN3, ARHGAP25, GVINP1, CASP8, RASSF2, EIF4E3, ARHGAP15, GBP5, AKNA, ARHGAP30, CYTH4, RNF149, NFAM1, ARHGAP26, CREBRF, HLA-A, PPP1R16B, MAP3K2, SMCR8, TLR8, LEF1, S1PR4, EMB, MEGF9, SYNE3,
MGAM, CXCR4, INPP5D, SIRPB2, XPO6, BLTP1, APBB1IP, IL16, CYTIP, JAML, DOCK11, NHSL2, TRANK1, OSBPL8, PIK3CG, MSN, ARHGAP4, UTRN, LCP2, CTSS, FGR, JAK1, RCSD1, TMEM154, NBEAL2,
CCDC88B, WAS, ZAP70, PLXNC1, OGFRL1, BTG1, FCGR3B, ARAP1, CD7, TRAF3IP3, RESF1, CDC42SE2, MKRN1, KLF2, ADGRE5, TCF7, EVL, WIPF1, NIBAN1, KDM7A, CD28, CD3E, DOCK10, RASGRP2, LILRA1,
MEFV, FRAT1, MCL1, ERAP1, ARHGAP9, SOS2, CD5, SLC12A6, CFLAR, MAP3K1, CYLD, ACAP2, CD93, CR1, SIRPB1, FMNL1, APOL6, PLCL2, CD247, SLFN5, KCNE3, ADCY7, ATXN7, NAMPT, FLI1,
PIK3IP1, SELL, PREX1, CEACAM3, AKAP13, GIMAP6, CXCR2, CRIPTOP1, GIMAP4, SORL1, TLR6, ADGRG3, GRK2, ATG16L2, TBC1D10C, CD53, CSF2RB, ATM, ITM2B, EVI2B, MARF1, CLEC7A, TMC8, PIK3R1, KIAA0040,
S1PR1, PAG1, PRKCH, ZDHHC18, DYSF, MGAT4A, SEC14L1, ITGA4, SP110, TAGAP, RORA, P2RY13, IRF1, RASA3, TXNIP, TLR4, PBXIP1, SELPLG, IL6R, STK10, PIK3R5, LCP1, ITGAL, HLA-E, ARRDC2,
GLT1D1, PROK2, DOCK2, ERN1, MXD1, ITPKB, RAB43, FAM53B, CNOT6L, GMIP, CD6, GIMAP1, NLRC4, MAP3K3, CARD8, CDC14A, CDKN1B, CDC42SE1, LRRK2, LYST, RASGRP4, TNFRSF10C, HCLS1, SEMA4D, NLRC5,
PLEKHA2, FGD3, ARHGEF1, RIPOR2, CPPED1, SSH2, R3HDM4, SUN2, RICTOR, PCNX1, GPRIN3, P2RY8, SPATA13, STAT5B, IL10RA, SIPA1, ELF1, DOCK8, BTN3A3, IQSEC1, TGFBR2, SMAP2, TRIM22, NCF2, RNF166,
DPYD, FYB1, NIN, HLA-C, RASSF3, GBP2, EPB41, PLCB2, SMCHD1, APOL3, CORO7, TNFAIP3, TAP1, RASSF5, CHST15, SPOCK2, VNN2, ANKRD44, LNPEP, ADAM8, IL7R, HERC1, MYO1F, CCDC69, FCMR,
GIMAP1-GIMAP5, HCK, FPR2, PIK3CD, LSP1, PNRC1, PARP8, CCDC88C, ATP11B, PECAM1, MYO1G, ITK, DENND3, HLA-B, FBXL3, B2M, GCA, MPEG1, KLF3, AOAH, HCG27, GPCPD1, STK4, ADGRE3, PTK2B,
ARRB2, DDX60L, CORO1A, LYN, NLRC3, IKZF1, CFP, ACAP1, MNDA, RBL2, USP15, RASA2, ITGB2, FAM107B, LIMD2, IGF2R, KLF13, RASAL3, STAT6, ICAM3, PTPRC, MCTP2, IL4R, FGL2, ETS1
